# JNJ-49095397

Organism: Homo sapiens
Source: Probes & Drugs

Targets (4):
- HCK (HCK proto-oncogene, Src family tyrosine kinase): biochemical pActivity 7.3
- MAPK12 (mitogen-activated protein kinase 12): biochemical pActivity 6.9
- MAPK14 (mitogen-activated protein kinase 14): biochemical pActivity 8.3
- SRC (SRC proto-oncogene, non-receptor tyrosine kinase): biochemical pActivity 6.79
